Organism: Dictyostelium discoideum
Source: Gene Ontology annotations
Aspect: biological process
Evidence codes: IEA electronic annotation; ISS sequence or structural similarity

Genes annotated directly (1):
- xpot (armadillo-like helical domain-containing protein): acts upstream of or within, ISS | involved in, IEA

GO term: tRNA export from nucleus
The directed movement of tRNA from the nucleus to the cytoplasm.
Identifier: GO:0006409
Synonyms: tRNA export from cell nucleus; tRNA export out of nucleus; tRNA transport from nucleus to cytoplasm; tRNA-nucleus export
Parent terms: is a RNA export from nucleus; is a tRNA transport
Child terms with annotated genes: tRNA re-export from nucleus (1)
